microRNA set: CMBL
Species: Homo sapiens
Database: miEAA, miRTarBase mature

microRNAs (56):
- hsa-miR-1-5p
- hsa-miR-103b
- hsa-miR-125a-3p
- hsa-miR-1266-3p
- hsa-miR-1306-5p
- hsa-miR-193b-5p
- hsa-miR-197-3p
- hsa-miR-19a-5p
- hsa-miR-19b-1-5p
- hsa-miR-19b-2-5p
- hsa-miR-2052
- hsa-miR-2276-5p
- hsa-miR-28-3p
- hsa-miR-298
- hsa-miR-29a-5p
- hsa-miR-3170
- hsa-miR-3183
- hsa-miR-3615
- hsa-miR-371a-5p
- hsa-miR-371b-5p
- hsa-miR-372-5p
- hsa-miR-373-5p
- hsa-miR-378a-5p
- hsa-miR-3934-5p
- hsa-miR-411-5p
- hsa-miR-4469
- hsa-miR-4695-3p
- hsa-miR-4723-3p
- hsa-miR-4757-5p
- hsa-miR-4772-3p
- hsa-miR-515-5p
- hsa-miR-519e-5p
- hsa-miR-6083
- hsa-miR-616-5p
- hsa-miR-629-5p
- hsa-miR-640
- hsa-miR-642a-5p
- hsa-miR-6510-5p
- hsa-miR-6736-3p
- hsa-miR-6744-3p
- hsa-miR-6769b-3p
- hsa-miR-6787-3p
- hsa-miR-6790-3p
- hsa-miR-6817-3p
- hsa-miR-6821-3p
- hsa-miR-6832-5p
- hsa-miR-6855-5p
- hsa-miR-6873-3p
- hsa-miR-6878-3p
- hsa-miR-6890-3p
- hsa-miR-6890-5p
- hsa-miR-6892-3p
- hsa-miR-7106-3p
- hsa-miR-7110-3p
- hsa-miR-764
- hsa-miR-7705
